Organism: Sus scrofa
Source: Gene Ontology annotations
Aspect: molecular function
Evidence codes: IBA biological aspect of ancestor; IEA electronic annotation

Genes annotated directly: enables, IEA; IBA (4):
DUS4L, DUS3L, DUS1L, DUS2

GO term: tRNA dihydrouridine synthase activity
Catalysis of the reaction: a 5,6-dihydrouridine in tRNA + NAD(P)+ = a uridine in tRNA + H+ + NAD(P)H.
Identifier: GO:0017150
Parent terms: is a RNA dihydrouridine synthase activity; is a catalytic activity, acting on a tRNA
Child terms with annotated genes: tRNA-dihydrouridine16 synthase activity (1); tRNA-dihydrouridine17 synthase activity (1); tRNA-dihydrouridine20 synthase activity (1); tRNA-dihydrouridine47 synthase activity (1); tRNA-dihydrouridine20a synthase activity (1)
